Organism: Mus musculus
Source: MSigDB 2026.2.Mm, GO biological process

Members (5):
Alad, Becn1, Glud1, Lonp1, Xdh

Set: GOBP_RESPONSE_TO_ALUMINUM_ION
response to aluminum ion
Exact source: GO:0010044
